Organism: Mus musculus
Source: Enrichr library MGI Mammalian Phenotype Level 4 2024
Set type: genes associated with a phenotype
Resource: http://www.informatics.jax.org/

Genes (24):
- Cep63 (centrosomal protein 63)
- Pelo (pelota mRNA surveillance and ribosome rescue factor)
- Klf14 (Kruppel-like transcription factor 14)
- Anp32b (acidic nuclear phosphoprotein 32 family member B)
- Tpx2 (TPX2, microtubule-associated)
- H3-3A
- Lats2 (large tumor suppressor 2)
- Fan1 (FANCD2/FANCI-associated nuclease 1)
- Sgo1 (shugoshin 1)
- Ptpn11 (protein tyrosine phosphatase, non-receptor type 11)
- Trp73 (transformation related protein 73)
- Aurkb (aurora kinase B)
- Ercc6l (excision repair cross-complementing rodent repair deficiency complementation group 6 like)
- Trp53 (transformation related protein 53)
- Mcm8 (minichromosome maintenance 8 homologous recombination repair factor)
- Trim24 (tripartite motif-containing 24)
- Ccp110 (centriolar coiled coil protein 110)
- Chek2 (checkpoint kinase 2)
- Gata1 (GATA binding protein 1)
- Ercc1 (excision repair cross-complementing rodent repair deficiency, complementation group 1)
- Nek7 (NIMA (never in mitosis gene a)-related expressed kinase 7)
- Btrc (beta-transducin repeat containing protein)
- Plk3 (polo like kinase 3)
- Mcm9 (minichromosome maintenance 9 homologous recombination repair factor)

Gene set: Polyploidy MP:0004025
